Orexin receptor type 1 (HCRTR1)
Therapeutic Target Database, clinical trial target

Gene: HCRTR1
Synonyms: Ox1r; Ox1-R; Ox-1-R; Orexin-1 receptor; Hypocretin receptor type 1; HFGAN72 receptor; 7-transmembrane G-protein coupledneuropeptide receptor
Class: GPCR rhodopsin
Function: Triggers an increase in cytoplasmic Ca(2+) levels in response to orexin-A binding. Moderately selective excitatory receptor for orexin-A and, with a lower affinity, for orexin-B neuropeptide.

Drugs by highest clinical status
Phase 2: SB-649868 (antagonist); JNJ-61393215
Phase 1: AZD4041
Patented: 1,2-diamino cyclopentane-based derivative 25 (antagonist); 1,2-diamino cyclopentane-based derivative 5 (antagonist); 1,2-diamino cyclopentane-based derivative 20 (antagonist); 1,2-diamino cyclopentane-based derivative 15 (antagonist); 1,2-diamino cyclopentane-based derivative 13 (antagonist); 1,2-diamino cyclopentane-based derivative 9 (antagonist); 1,2-diamino cyclopentane-based derivative 8 (antagonist); 1,2-diamino cyclopentane-based derivative 26 (antagonist); 1,2-diamino cyclopentane-based derivative 2 (antagonist); 1,2-diamino cyclopentane-based derivative 12 (antagonist); 1,2-diamino cyclopentane-based derivative 18 (antagonist); 1,2-diamino cyclopentane-based derivative 29 (antagonist); 1,2-diamino cyclopentane-based derivative 22 (antagonist); 1,2-diamino cyclopentane-based derivative 27 (antagonist); 1,2-diamino cyclopentane-based derivative 31 (antagonist); 1,2-diamino cyclopentane-based derivative 16 (antagonist); 1,2-diamino cyclopentane-based derivative 21 (antagonist); 1,2-diamino cyclopentane-based derivative 33 (antagonist); 1,2-diamino cyclopentane-based derivative 11 (antagonist); 1,2-diamino cyclopentane-based derivative 34 (antagonist); 1,2-diamino cyclopentane-based derivative 10 (antagonist); 1,2-diamino cyclopentane-based derivative 24 (antagonist); 1,2-diamino cyclopentane-based derivative 19 (antagonist); 1,2-diamino cyclopentane-based derivative 14 (antagonist); 1,2-diamino cyclopentane-based derivative 23 (antagonist); 1,2-diamino cyclopentane-based derivative 32 (antagonist); 1,2-diamino cyclopentane-based derivative 7 (antagonist); 1,2-diamino cyclopentane-based derivative 30 (antagonist); 1,2-diamino cyclopentane-based derivative 17 (antagonist); 1,2-diamino cyclopentane-based derivative 3 (antagonist); 1,2-diamino cyclopentane-based derivative 1 (antagonist); 1,2-diamino cyclopentane-based derivative 4 (antagonist); 1,2-diamino cyclopentane-based derivative 6 (antagonist)
Terminated: Almorexant (antagonist)
Investigative: SB-410220 (antagonist); [3H]SB-674042 (antagonist); SB-408124 (antagonist); orexin-B (agonist); PMID15261275C1 (antagonist); SB-334867 (antagonist)
